Organism: Macaca mulatta
Source: Gene Ontology annotations
Aspect: cellular component
Evidence codes: IEA electronic annotation

Genes annotated directly (1):
- SND1 (staphylococcal nuclease and tudor domain containing 1): part of, IEA

Further genes annotated to more specific terms (15):
- A0A5F7ZI87
- XPO5 (exportin 5)
- TARBP2 (TARBP2 subunit of RISC loading complex)
- TNRC6A (trinucleotide repeat containing adaptor 6A)
- DDX6 (DEAD-box helicase 6)
- LIMD1 (LIM domain containing 1)
- PRKRA (protein activator of interferon induced protein kinase EIF2AK2)
- DHX9 (DExH-box helicase 9)
- AGO2 (argonaute RISC catalytic component 2)
- AGO3 (argonaute RISC catalytic component 3)
- AGO1 (argonaute RISC component 1)
- DICER1 (dicer 1, ribonuclease III)
- DCP2 (decapping mRNA 2)
- AGO4 (argonaute RISC component 4)
- EIF4E (eukaryotic translation initiation factor 4E)

GO term: RNAi effector complex
Any protein complex that mediates the effects of small interfering RNAs on gene expression. Most known examples contain one or more members of the Argonaute family of proteins.
Identifier: GO:0031332
Parent terms: is a ribonucleoprotein complex
Child terms with annotated genes: RISC complex (15)
